microRNA set: aspartate metabolic process (GO:0006531)
Species: Homo sapiens
Database: miEAA, GO Annotations indirect mature

microRNAs (44):
- hsa-miR-122b-5p
- hsa-miR-1324
- hsa-miR-16-5p
- hsa-miR-17-3p
- hsa-miR-181a-5p
- hsa-miR-181b-5p
- hsa-miR-181c-5p
- hsa-miR-181d-5p
- hsa-miR-196a-5p
- hsa-miR-200b-3p
- hsa-miR-200c-3p
- hsa-miR-205-5p
- hsa-miR-25-3p
- hsa-miR-324-5p
- hsa-miR-329-3p
- hsa-miR-342-3p
- hsa-miR-362-3p
- hsa-miR-3680-5p
- hsa-miR-3941
- hsa-miR-429
- hsa-miR-4448
- hsa-miR-452-5p
- hsa-miR-4676-3p
- hsa-miR-483-3p
- hsa-miR-484
- hsa-miR-5003-5p
- hsa-miR-548a-3p
- hsa-miR-548ar-3p
- hsa-miR-548az-3p
- hsa-miR-548e-3p
- hsa-miR-548f-3p
- hsa-miR-549a-3p
- hsa-miR-5582-3p
- hsa-miR-5680
- hsa-miR-603
- hsa-miR-606
- hsa-miR-6508-5p
- hsa-miR-6740-5p
- hsa-miR-769-5p
- hsa-miR-8067
- hsa-miR-8485
- hsa-miR-892c-3p
- hsa-miR-92a-3p
- hsa-miR-93-3p
